GO term: potassium ion leak channel activity
Species: Caenorhabditis elegans
Database: Gene Ontology annotations
Description: Enables the transport of a potassium ion across a membrane via a narrow pore channel that is open even in an unstimulated or 'resting' state.
Identifier: GO:0022841
Parent terms: is a potassium channel activity; is a leak channel activity
Aspect: molecular function
Evidence codes: IBA biological aspect of ancestor

Genes annotated directly: enables, IBA (46):
- twk-14 (Potassium channel domain-containing protein)
- twk-18 (TWiK family of potassium channels protein 18)
- twk-39 (Potassium channel domain-containing protein)
- sup-9 (Two pore potassium channel protein sup-9)
- twk-35 (Potassium channel domain-containing protein)
- twk-30 (Fibronectin type-III domain-containing protein)
- twk-3 (Potassium channel domain-containing protein)
- twk-4 (Potassium channel domain-containing protein)
- twk-49 (Potassium channel domain-containing protein)
- twk-47 (Potassium channel domain-containing protein)
- twk-48 (Potassium channel domain-containing protein)
- twk-44 (Potassium channel domain-containing protein)
- twk-16 (Potassium channel domain-containing protein)
- twk-25 (Potassium channel domain-containing protein)
- twk-33 (Potassium channel domain-containing protein)
- twk-10 (Potassium channel domain-containing protein)
- twk-46 (Two pore potassium channel protein sup-9)
- twk-9 (Potassium channel domain-containing protein;TWiK family of potassium channels protein 9)
- twk-40 (Potassium channel domain-containing protein)
- twk-26 (Potassium channel domain-containing protein)
- twk-24 (Potassium channel domain-containing protein)
- twk-6 (Potassium channel domain-containing protein)
- twk-31 (Potassium channel domain-containing protein)
- twk-32 (Fibronectin type-III domain-containing protein)
- twk-43 (Potassium channel domain-containing protein)
- twk-21 (Potassium channel domain-containing protein)
- twk-22 (Potassium channel domain-containing protein)
- twk-7 (TWiK family of potassium channels protein 7)
- twk-37 (Potassium channel domain-containing protein)
- twk-45 (Potassium channel domain-containing protein)
- twk-13 (Potassium channel domain-containing protein)
- twk-8 (Potassium channel domain-containing protein)
- twk-5 (Potassium channel domain-containing protein)
- twk-1 (Potassium channel domain-containing protein)
- twk-11 (Potassium channel domain-containing protein)
- twk-36 (Potassium channel domain-containing protein)
- twk-29 (Potassium channel domain-containing protein)
- egl-23 (Potassium channel domain-containing protein)
- twk-28 (Potassium channel domain-containing protein)
- twk-12 (TWiK family of potassium channels protein 12)
- twk-34 (Potassium channel domain-containing protein)
- unc-58 (Potassium channel domain-containing protein;Uncoordinated protein 58)
- twk-2 (Potassium channel domain-containing protein)
- B0310.1 (uncharacterized protein)
- twk-42 (Potassium channel domain-containing protein)
- twk-23 (Potassium channel domain-containing protein)
